Organism: Canis lupus familiaris
Source: Gene Ontology annotations
Aspect: biological process
Evidence codes: IEA electronic annotation; IMP mutant phenotype

Genes annotated directly (1):
- PKHD1 (PKHD1 ciliary IPT domain containing fibrocystin/polyductin): involved in, IMP PMID:31398719

Genes annotated directly: involved in, IEA (4):
BST1, MINK1, THY1, TSC1

Further genes annotated to more specific terms (52):
- ABL1 (ABL proto-oncogene 1, non-receptor tyrosine kinase)
- ADAM15 (ADAM metallopeptidase domain 15)
- AJAP1 (adherens junctions associated protein 1)
- CAMSAP3 (calmodulin regulated spectrin associated protein family member 3)
- CAPN2 (calpain 2)
- CASK (calcium/calmodulin dependent serine protein kinase)
- CCL21 (C-C motif chemokine ligand 21)
- CCL28 (C-C motif chemokine ligand 28)
- CD36 (CD36 molecule)
- CDH13 (cadherin 13)
- CDK6 (cyclin dependent kinase 6)
- COL16A1 (collagen type XVI alpha 1 chain)
- CORO1C (coronin 1C)
- CUL5 (cullin 5)
- DAPK3 (death associated protein kinase 3)
- DLC1 (DLC1 Rho GTPase activating protein)
- DMTN (dematin actin binding protein)
- DUSP3 (dual specificity phosphatase 3)
- EFEMP2 (EGF containing fibulin extracellular matrix protein 2)
- EPHA1 (EPH receptor A1)
- FAM107A (family with sequence similarity 107 member A)
- FERMT1 (FERM domain containing kindlin 1)
- FERMT2 (FERM domain containing kindlin 2)
- GPM6B (glycoprotein M6B)
- GREM1 (gremlin 1, DAN family BMP antagonist)
- GSK3B (glycogen synthase kinase 3 beta)
- HOXA7 (homeobox A7)
- ITGB1BP1 (integrin subunit beta 1 binding protein 1)
- JAG1 (jagged canonical Notch ligand 1)
- LDB1 (LIM domain binding 1)
- LIMCH1 (LIM and calponin homology domains 1)
- MACF1 (microtubule actin crosslinking factor 1)
- MYOC (myocilin)
- NEXMIF (neurite extension and migration factor)
- OSBPL3 (oxysterol binding protein like 3)
- PHLDB2 (pleckstrin homology like domain family B member 2)
- PLEKHA2 (pleckstrin homology domain containing A2)
- PLET1 (placenta expressed transcript 1)
- PLPP3 (phospholipid phosphatase 3)
- PTEN (phosphatase and tensin homolog)
- PTK2B (protein tyrosine kinase 2 beta)
- PTPRJ (protein tyrosine phosphatase receptor type J)
- RASA1 (RAS p21 protein activator 1)
- RCC2 (regulator of chromosome condensation 2)
- RHOD (ras homolog family member D)
- RNF7 (ring finger protein 7)
- SEMA3E (semaphorin 3E)
- SERPINE1 (serpin family E member 1)
- SKAP1 (src kinase associated phosphoprotein 1)
- THBS1 (thrombospondin 1)
- VCL (vinculin)
- VEGFA (vascular endothelial growth factor A)

GO term: regulation of cell-matrix adhesion
Any process that modulates the frequency, rate or extent of attachment of a cell to the extracellular matrix.
Identifier: GO:0001952
Parent terms: is a regulation of cell-substrate adhesion
Regulates: regulates cell-matrix adhesion
Child terms with annotated genes: negative regulation of cell-matrix adhesion (23); positive regulation of cell-matrix adhesion (21); regulation of focal adhesion assembly (30); regulation of endothelial cell-matrix adhesion (1); regulation of smooth muscle cell-matrix adhesion (2)
